Transcription factor: ZNF518B (zinc finger protein 518B)
Species: Homo sapiens
Database: ChEA3 tissue library, lymphatic
Content: genes co-expressed with the factor in samples of this tissue

Co-expressed genes (300):
ZNF624, AVL9, DIS3, GAPVD1, PANK3, PIKFYVE, SBNO1, ZNF627, TCP11L2, COG5, RO60, GSTCD, ZNF644, RLIM, LCLAT1, BTBD7, TOGARAM1, ZNF699, RNF169, STRN, MED13, FRYL, BRWD3, TMEM184C, ZNF451,
TRAF6, WDR20, FBXL4, KIF3A, ACVR2B, ZNF652, MORC3, CEP350, ZMYM1, SNX13, ARID2, MTNAP1, CEP295, GDPD1, ZBTB41, ZNF552, NIPBL, VIRMA, FAABTP, FBXW11, EFCAB3, SPAST, PWWP2A, SETX, BIRC6,
ZNF124, ERCC6L2, KDM5A, STAM2, ZNF286A, KLHL11, ZNF611, RLF, HTN1, AFG2A, ZNF148, RP11-453N18.1, ZNF227, ZBTB6, TRIP11, MGA, ARFGEF1, ZNF606, TTC21B, LMBRD2, PHF3, SDE2, SMU1, GS1-124K5.12, UBR5,
NEK4, ZNF510, SLC30A6, BRWD1, IMPG2, RP11-175P13.3, MAP3K2, NBAS, ELK4, ZNF549, ZNF470, POU2F1, IRAK1BP1, LIN7C, DDX6, LNPEP, ZBTB39, GPATCH2, RELCH, CBX5, ZNF14, PDS5A, SACS, CTDSPL2, PDS5B,
DNAJC13, ZNF350, CERT1, DNM1P47, DMXL1, CCNJ, ZBTB34, ZNF155, SNRNP48, H2AC7, AKAP9, RP1-76C18.1, SOCS4, RNF111, DPP8, ZNF460, USP37, RBM12, SCLT1, XRN1, EPM2A, CHD9, ARB2A, PCM1, ELP4,
TMEM213, RMND5A, SYN3, TET2, LATS1, ZBED6, KIAA0753, CAMK1D, ALMS1, JMJD1C, NAA15, ZNF678, PIGHP1, KAT6A, MTR, ATP7A, SLC36A4, ZNF197, INO80D, INTS2, OSBPL8, BBS10, UTY, RICTOR, LNX2,
AQR, CRKL, RC3H1, TRAPPC8, UBXN7, LPGAT1, PIAS1, SLC35A5, RANBP2, ZNF776, APC, NXNL2, AGBL3, FNIP1, ZSCAN22, LCN15, UBR1, ZNF141, ZNF407, NEK1, ZNF675, OR7D2, KATNAL1, CLN5, LIN54,
RBM41, RP11-177C12.1, PAPOLG, VPS13C, ZNF543, TMEM64, ZDHHC2, SP3, USF3, POFUT4, ZNF542P, ARPP19, NPAT, USP34, WASHC4, ZDBF2, ZNF426, MTF1, SNIP1, SMAD4, ZNF649, ZNF430, SCRN3, HBP1, UNC80,
PGPEP1L, SCAPER, TBCK, ZFR, CEP68, CCNT1, ATP8A2P2, CENPC, SP4, KLHL24, AP1G1, KBTBD7, BBX, CNOT1, SMYD4, RPL23AP7, KIF16B, STAG1, SECISBP2L, USP32, WDR48, CSNK1G3, VPS13B, PPIP5K2, FER,
SCAF8, ASH1L, PLEKHA3P1, TRIM68, FANCM, ERVFRD-3, ZNF441, DHX8, POGK, DSTYK, SLC49A4, ZNF85, VN1R2, DENND4A, ZNF716, DYRK1A, ZNF43, MKLN1, RFX3, RP11-176H8.1, ZNF236, RIT1, ZNF37A, EFCAB13, TMEM169,
CHD2, CHD8, CCDC7, ADAM17, VCPIP1, TAGLN2P1, ERBIN, SLC38A1, RP2, INSYN2A, TRDMT1, R3HCC1L, ZNF792, ZBTB3, ERN2, AREL1, GPALPP1, SOS2, CIPC, TMEM212, AC069368.3, TEX10, ZNF721, MED23, ZNF484,
RPL5P4, SPAG1, BPTF, ZNF737, RPL7P32, MAPK8, AGPAT5, C1orf167, WDR7, LMTK2, NHLRC2, ZNF292, TTC3, ICE1, LDLRAD4, UBXN2B, MAP3K1, CTR9, FNDC3A, CNST, NRDE2, CCDC74BP1, RP11-104G3.7, RP11-290L1.4, BRCA2
